microRNA set: GO0042770 signal transduction in response to dna damage
Species: Homo sapiens
Database: miEAA, miRWalk GO mature

microRNAs (36):
- hsa-miR-328-3p
- hsa-miR-320a-3p
- hsa-miR-16-5p
- hsa-miR-30a-5p
- hsa-miR-339-5p
- hsa-miR-200a-3p
- hsa-miR-122-5p
- hsa-let-7b-5p
- hsa-let-7e-5p
- hsa-miR-93-5p
- hsa-miR-34a-5p
- hsa-miR-92a-3p
- hsa-miR-484
- hsa-miR-100-5p
- hsa-miR-124-3p
- hsa-miR-615-3p
- hsa-miR-744-5p
- hsa-miR-342-3p
- hsa-miR-21-5p
- hsa-miR-7-5p
- hsa-miR-141-3p
- hsa-let-7e
- hsa-miR-24-3p
- hsa-miR-125b-5p
- hsa-miR-504-5p
- hsa-miR-203a-3p
- hsa-miR-15a-5p
- hsa-miR-29a-3p
- hsa-miR-149-5p
- hsa-miR-26b-5p
- hsa-miR-423-3p
- hsa-miR-92b-3p
- hsa-miR-374a-5p
- hsa-miR-378a-3p
- hsa-miR-93-3p
- hsa-miR-433-3p
